GO0004866 endopeptidase inhibitor activity
Homo sapiens, miEAA, miRWalk GO mature

microRNAs (36):
hsa-miR-124-3p hsa-miR-222-3p hsa-let-7b-5p hsa-miR-335-5p hsa-miR-1-3p hsa-miR-192-5p hsa-miR-31-5p hsa-miR-373-3p hsa-miR-615-3p hsa-miR-16-5p hsa-miR-204-5p hsa-miR-146a-5p hsa-miR-155-5p hsa-miR-30a-5p hsa-miR-15a-5p hsa-miR-372-3p hsa-miR-182-5p hsa-miR-215-5p hsa-miR-21-5p hsa-miR-10a-5p hsa-miR-92b-3p hsa-miR-132-3p hsa-miR-7-5p hsa-miR-26b-5p hsa-miR-15b-5p
hsa-miR-877-5p hsa-miR-151a-3p hsa-miR-375-3p hsa-miR-423-5p hsa-miR-125b-2-3p hsa-let-7a-5p hsa-miR-92a-3p hsa-miR-193b-3p hsa-miR-98-5p hsa-miR-320a-3p hsa-miR-103a-3p
